Organism: Homo sapiens
Source: MSigDB 2026.2.Hs, GO molecular function

Members (88):
AHSA1, ANP32E, APLF, ATPAF2, CALR, CALR3, CANX, CCDC47, CCT2, CCT3, CCT4, CCT5, CCT6A, CCT6B, CCT7, CCT8, CCT8L1P, CCT8L2, CD74, CDC123, CLGN, CLPX, CMC1, COA3, COX14,
COX19, DNAJA3, DNAJB1, DNAJB11, DNAJB6, DNAJB7, DNAJB8, DNLZ, FKBP8, GAK, HSP90AA1, HSP90AA2P, HSP90AA4P, HSP90AA5P, HSP90AB1, HSP90AB2P, HSP90AB3P, HSP90AB4P, HSP90B1, HSP90B2P, HSPA13, HSPA14, HSPA1A, HSPA1B, HSPA1L,
HSPA2, HSPA5, HSPA6, HSPA7, HSPA8, HSPA9, HSPB1, HSPB6, HSPD1, HSPE1, HYPK, KHSRP, LONP1, LYRM7, MESD, NMNAT3, PBDC1, PDCL3, PDIA3, PDILT, PET100, PFDN1, PFDN2, PSMD9, RIC3,
RIC8A, RIC8B, SDHAF4, SERPINH1, TAPBP, TCP1, TOR1A, TRAP1, TSC1, WDR83OS, WIPF1, ZMYND10, ZPR1

Gene set: GOMF_PROTEIN_FOLDING_CHAPERONE
protein folding chaperone
Exact source: GO:0044183
